# OE33

Organism: Homo sapiens
Source: Enrichr library DepMap CRISPR GeneDependency CellLines 2023
Set type: genes whose CRISPR knockout reduces the fitness of a cancer cell line
Resource: https://depmap.org/

Genes (466):
ACACA, ADSS2, AGAP9, AGO2, AHCYL1, AHNAK, ALDOC, AMY2A, ANKFY1, ANKIB1, ANKRD11, ANKRD52, APC, APH1A, AQP7, ARF1, ARF6, ARHGAP11A, ARHGAP23, ARHGAP29, ARID2, ARL10, ARL5C, ASCC3, ATIC,
ATP13A1, ATP5ME, ATXN10, BLTP2, BNIP3, BRAT1, BRI3, BRK1, C17orf75, C17orf78, CA5A, CACNB1, CAD, CASTOR2, CCDC28A, CCL7, CCNC, CDH1, CDK6, CEP131, CIT, CKS2, CNIH4, CNN2, CNOT2,
CNOT7, CNOT9, CNPY4, COL26A1, COX10, COX4I1, COX5B, COX6B1, COX6C, COXFA4, CRYGD, CSF3, CWC25, CYB5R4, CYC1, CYFIP1, DHODH, DIAPH1, DICER1, DLST, DNAJB6, DNAJC21, DPPA3, DPY19L2, DRAP1,
DROSHA, DUXA, E2F1, E2F3, EAF1, EEF1A1, EFR3A, EGFR, EHMT2, EIF1AY, EIPR1, ENO1, EPOP, ERBB2, EXOC8, EXTL2, EZR, FADD, FAF2, FASN, FBXO11, FBXO47, FCGR1A, FCHO2, FERMT3,
FKBP10, FOSL1, FPGS, GAB1, GART, GATAD2A, GGNBP2, GJA3, GNB2, GOLGA6D, GOLGA6L6, GOLGA8N, GOLGA8R, GOT2, GPR179, GRB7, GRHL2, GRK2, GSDMA, GSDMB, H2AC7, H2AC8, H3-4, H3C11, HAO2,
HAP1, HAPLN2, HDGFL2, HERC4, HNF1B, HSBP1, HSPA13, HUS1, ICE2, IDH3A, IGLON5, IKZF3, IMPDH2, INS, INTS10, INTS14, INTS15, INTS4, IPPK, IRF2BP2, ISCA1, IST1, ISYNA1, ITGAV, JMJD6,
JUNB, JUP, KAT2A, KCND2, KEAP1, KIF14, KIFBP, KIFC1, KLF16, KLF5, KLHL10, KLHL11, KMT2D, KMT5B, KRABD5, KRAS, KRT10, KRT13, KRT15, KRT18, KRT19, KRT31, KRT32, KRT33A, KRT33B,
KRT34, KRT35, KRT36, KRT8, KRT9, KRTAP16-1, KRTAP17-1, KRTAP21-1, KRTAP29-1, KRTAP5-3, KRTAP9-3, KRTAP9-6, KRTAP9-8, KRTAP9-9, LAGE3, LASP1, LCE1F, LCE2C, LCMT1, LCN1, LGALS9, LGALS9B, LLPH, LRRC37A3, LRRC37B,
LRRC3C, LST1, LTF, LYSMD1, MAEA, MALL, MAPK1, MARCHF5, MARK2, MBLAC1, MEAF6, MED10, MED16, MED19, MED23, MED24, MED25, MED7, MEN1, MET, METTL17, MGAT1, MICOS10, MIEN1, MIX23,
MLLT6, MPHOSPH6, MPRIP, MRPL11, MRPL12, MRPL18, MRPL24, MRPL28, MRPL9, MRPS15, MRPS25, MRPS35, MTFMT, MTHFD1, MTIF2, MTRF1L, MXRA7, MYBL2, NAA35, NACA2, NAMPT, NASP, NCDN, NCKAP1, NCOA4,
NDE1, NDUFA13, NDUFA2, NDUFA8, NDUFB1, NDUFB11, NDUFB4, NDUFB5, NDUFB6, NDUFB8, NDUFS1, NDUFS2, NDUFS7, NDUFV1, NDUFV2, NEUROD2, NIPBL, NISCH, NPEPPS, NPM1, NT5C3B, NXT1, OLA1, OR1E2, OR4C46,
OR4K1, OR4N2, OR5L2, OR7G2, OR8A1, ORMDL3, P3H4, PAQR6, PARD3, PARD6B, PARS2, PC, PCGF2, PDCD6, PDCL, PFAS, PGAP3, PGM3, PHF12, PI4KB, PIK3CA, PIP4K2B, PKN2, PLEC, PLXDC1,
PNISR, PNMT, POLR1D, POLR1G, POLR2M, PPP1R1B, PPP2R2A, PPP6C, PRKCI, PRUNE1, PTGES3, PTMS, PTP4A1, PTPN1, PTTG1, RAB10, RAB11A, RAB35, RAB6A, RAB7A, RABIF, RASA4, RBSN, RCC1L, RCOR1,
RDM1, RELA, RFK, RGP1, RGPD4, RIPK3, RMI2, RNASEK, RPL13A, RPL15, RPL21, RPL23A, RPL35A, RPL36A, RPL6, RPL7L1, RPRD1B, RPRD2, RPS10, RPS2, RPSA, RRAGA, RRAGC, RRN3, SCAF1,
SCYL1, SDHA, SDHB, SELENOH, SETD2, SFTA2, SLC12A7, SLC1A5, SLC25A22, SLC29A2, SLC2A1, SLC39A10, SLC3A2, SLC4A7, SLC7A1, SLC7A5, SMG1, SMIM3, SNRPD3, SOCS5, SOCS7, SOS1, SOWAHC, SOX9, SP1,
SP2, SPACDR, SPAG5, SPMAP1, SPRR1B, SPTLC2, SPTSSA, SRCIN1, SSBP3, STAC2, STAMBP, STARD3, STX4, STXBP3, SUGP2, SUMO2, SUZ12, SYNRG, TADA1, TADA2A, TADA2B, TADA3, TAF13, TAF5L, TAF6L,
TBC1D10C, TBC1D28, TBL1XR1, TCAP, TCF7L2, TEAD1, TEAD3, TEFM, TFAP4, TGFBRAP1, THAP5, TIGD1, TIPARP, TIPRL, TKT, TMEM11, TMEM216, TMSB10, TOR2A, TP53BP2, TP53I3, TPRKB, TRAF2, TRAPPC14, TRAPPC2L,
TRMT10C, TSPYL5, TTC7A, TUBB4B, UBA5, UBC, UBE2V1, UFC1, UFM1, UMPS, UQCR10, UQCR11, UQCRB, UTP14A, UXS1, VCL, VPS16, VPS26A, VPS39, VPS45, VPS4A, VPS4B, VPS52, VPS53, VPS8,
WASF2, WDR20, WDR36, WDR48, WDR70, WDR73, YWHAZ, ZBTB7A, ZC3H10, ZC3H13, ZFX, ZKSCAN5, ZMYND8, ZNF217, ZNF506, ZSWIM8
